Chlormethine hydrochloride
Homo sapiens, DSigDB

Evidence: text mining of abstracts

Genes named with it (19):
- ALB (albumin): PMID 20438537, 24422435, 24422435, 21874717, 24589992
- ALDH1L1 (aldehyde dehydrogenase 1 family member L1): PMID 21497203, 21497203, 21497203, 22411273, 22411273
- ATM (ATM serine/threonine kinase): PMID 20553930, 20305132, 22926379, 24496367, 21184746, 21577056
- AURKB (aurora kinase B): PMID 24530313, 21577056, 21868713, 22025197, 22118226, 20635388
- CDKN2A (cyclin dependent kinase inhibitor 2A): PMID 20432728, 20432728, 20432728, 24255851, 24616037
- CYP2C8 (cytochrome P450 family 2 subfamily C member 8): PMID 22634264, 24519899, 24519899, 24519899, 24519899, 21338235
- HBB (hemoglobin subunit beta): PMID 20922865, 24422435, 24296399, 21836541, 21836541
- MAPK3 (mitogen-activated protein kinase 3): PMID 23845594, 21947203, 23112878, 23859041, 23859041, 23859041
- MMP9 (matrix metallopeptidase 9): PMID 19853296, 24631667, 24886962, 24645837, 20925577, 20883710
- MPO (myeloperoxidase): PMID 24302713, 24631667, 22981493, 23845566, 22365194
- MTRNR2L2 (MT-RNR2 like 2 (pseudogene)): PMID 21576575, 21549026, 22741794, 23649643, 19916568, 22296978
- PIGA (phosphatidylinositol glycan anchor biosynthesis class A): PMID 21728185, 24599777, 21976072, 24535894, 19658152, 20857433
- ROS1 (ROS proto-oncogene 1, receptor tyrosine kinase): PMID 24259294, 20428077, 23943813, 22285227, 22396666, 24995306
- SLC26A1 (solute carrier family 26 member 1): PMID 20545351, 20545351, 20932822, 20554899, 20554899, 22021338
- TAF8 (TATA-box binding protein associated factor 8): PMID 19858285, 22675654, 20693528, 22324639, 25048879, 22023103
- TP53 (tumor protein p53): PMID 23690930, 20124494, 21762707, 20437637, 23200676, 23845566
- TSC1 (TSC complex subunit 1): PMID 22297810, 23926200, 21589870, 21784121, 24616037
- TXN (thioredoxin): PMID 24138115, 24138115, 24274902, 23414292, 23414292, 23414292
- XDH (xanthine dehydrogenase): PMID 20545351, 23902724, 22974481, 23024809, 23024809
